Phenotype: abolished cell population growth on methionine sulfur source
Species: Schizosaccharomyces pombe
Database: PomBase single-locus phenotype annotations
Description: A vegetative cell population growth phenotype in which a cell population does not grow in a medium containing L-methionine as the sole sulfur source.
Identifier: FYPO:0002752
Synonyms: abolished cell population growth on methionine sulphur source; abolished vegetative cell population growth on methionine sulfur source; cell population growth on methionine sulfur source abolished
Parent terms: is a abolished vegetative cell population growth

Genes whose perturbation gives this phenotype (1):
- sua1 (sulfate adenylyltransferase): sua1-SeR-2 (unknown, Not assayed or wild type, cell growth assay) PMID:14723223
